Organism: Homo sapiens
Source: Gene Ontology annotations
Aspect: molecular function
Evidence codes: IBA biological aspect of ancestor; IDA direct assay; IEA electronic annotation

Genes annotated directly (10):
- HTR1A (5-hydroxytryptamine receptor 1A): enables, IBA
- HTR1B (5-hydroxytryptamine receptor 1B): enables, IEA
- HTR1E (5-hydroxytryptamine receptor 1E): enables, IDA PMID:1608964; IEA
- HTR1F (5-hydroxytryptamine receptor 1F): enables, IDA PMID:8380639; IEA
- HTR2A (5-hydroxytryptamine receptor 2A): enables, IDA PMID:15831837; IDA PMID:15862800; IDA PMID:18703043; IDA PMID:19057895; 2 more
- HTR2B (5-hydroxytryptamine receptor 2B): enables, IDA PMID:12970106; IDA PMID:15625277; IDA PMID:15831837; IDA PMID:15862800; 7 more
- HTR2C (5-hydroxytryptamine receptor 2C): enables, IDA PMID:12970106; IDA PMID:15831837; IDA PMID:18703043; IDA PMID:19057895; 2 more
- HTR3A (5-hydroxytryptamine receptor 3A): enables, IDA PMID:7565620
- HTR4 (5-hydroxytryptamine receptor 4): enables, IBA
- SLC6A4 (solute carrier family 6 member 4): enables, IDA PMID:34851672; IBA

Complexes and other annotated entities (5):
- 5-hydroxytryptamine-3A receptor complex: enables, IDA PMID:17392525
- 5-hydroxytryptamine-3A/C receptor complex: enables, IDA PMID:17392525
- 5-hydroxytryptamine-3A/B receptor complex: enables, IDA PMID:17392525
- 5-hydroxytryptamine-3A/E receptor complex: enables, IDA PMID:17392525
- 5-hydroxytryptamine-3A/D receptor complex: enables, IDA PMID:17392525

GO term: serotonin binding
Binding to serotonin (5-hydroxytryptamine), a monoamine neurotransmitter occurring in the peripheral and central nervous systems, also having hormonal properties.
Identifier: GO:0051378
Synonyms: 5-hydroxytryptamine binding
Parent terms: is a cation binding; is a amine binding; is a heterocyclic compound binding
